Organism: Escherichia coli K-12
Source: Gene Ontology annotations
Aspect: biological process
Evidence codes: IMP mutant phenotype

Genes annotated directly (8):
- rcnB (periplasmic protein involved in Ni/Co export): acts upstream of or within, IMP PMID:38466471
- dinJ (antitoxin/DNA-binding transcriptional repressor DinJ): acts upstream of or within, IMP PMID:38466471
- ygaV (putative DNA-binding transcriptional regulator YgaV): acts upstream of or within, IMP PMID:38466471
- yfeS (PF05406 family protein YfeS): acts upstream of or within, IMP PMID:38466471
- torR (DNA-binding transcriptional dual regulator TorR): acts upstream of or within, IMP PMID:38466471
- yoaC (DUF1889 domain-containing protein YoaC): acts upstream of or within, IMP PMID:38466471
- mnmA (tRNA-specific 2-thiouridylase): acts upstream of or within, IMP PMID:38466471
- aceF (pyruvate dehydrogenase E2 subunit): acts upstream of or within, IMP PMID:38466471

Further genes annotated to more specific terms (4):
ibaG, yobF, ylaC, garP

GO term: stress response to acid chemical
Any process that results in a change in state or activity of a cell or an organism (in terms of movement, secretion, enzyme production, gene expression, etc.) as a result of a disturbance in organismal or cellular homeostasis caused by the chemical structure of the anion portion of a dissociated acid (rather than the acid acting as a proton donor). The acid chemical may be in gaseous, liquid or solid form.
Identifier: GO:0097532
Parent terms: is a response to acid chemical; is a response to stress
Child terms with annotated genes: cellular stress response to acid chemical (4)
